Monocyte, Liver, Cholangiocarcinoma
Homo sapiens, CellMarker 2.0

Cell Ontology: CL:0000576
Papers: Single-cell transcriptomic analysis suggests two molecularly subtypes of intrahepatic cholangiocarcinoma. Nature communications 2022 (PMID 35347134)
Tissue: Liver
Condition: Cholangiocarcinoma

Marker genes (1):
- FCN1 (ficolin 1): experiment (PMID 35347134)
